# RAJI_cell

Organism: Homo sapiens
Source: Enrichr library Jensen TISSUES
Set type: genes or proteins expressed in a tissue or cell type
Resource: http://tissues.jensenlab.org/

Genes (17):
BACH2, C1QBP, C3, CD19, CD209, CD22, CD40LG, CD79A, CIITA, COLQ, CR1, CR2, FCGR3A, FCGR3B, HLA-DRA, IL2, MYC
